# MAP kinase tyrosine phosphatase activity

Organism: Candida albicans SC5314
Source: Gene Ontology annotations
Aspect: molecular function
Evidence codes: IBA biological aspect of ancestor; IEA electronic annotation

Catalysis of the reaction: MAP kinase tyrosine phosphate + H2O = MAP kinase tyrosine + phosphate.

Genes annotated directly (2):
- PTP3 (tyrosine protein phosphatase): enables, IEA
- CPP1 (tyrosine/serine/threonine protein phosphatase): enables, IBA

Identifier: GO:0033550
Synonyms: tyrosine-specific MAP kinase phosphatase activity
Parent terms: is a protein tyrosine phosphatase activity; is a MAP kinase phosphatase activity
